Organism: Homo sapiens
Source: Probes & Drugs

Targets (5):
- CSNK2A2 (casein kinase 2 alpha 2): biochemical pActivity 6.04
- CSNK2B (casein kinase 2 beta): biochemical pActivity 6.04
- CSNK2A3 (casein kinase 2 alpha 3): biochemical pActivity 6.04
- CSNK2A1 (casein kinase 2 alpha 1): biochemical pActivity 6.04
- PIP5K1A (phosphatidylinositol-4-phosphate 5-kinase type 1 alpha): biochemical pActivity 6.34

Compound: PIP5K1α-IN-1
